GO term: O-fucosylpeptide 3-beta-glucosyltransferase activity
Species: Homo sapiens
Database: Gene Ontology annotations
Description: Catalysis of the transfer of a alpha-D-glucose residue from UDP-alpha-D-glucose to the fucose residue of a fucosylated protein acceptor.
Identifier: GO:0160265
Parent terms: is a UDP-glucosyltransferase activity
Aspect: molecular function
Evidence codes: IDA direct assay; IEA electronic annotation

Genes annotated directly (1):
- B3GLCT (beta 3-glucosyltransferase): enables, IDA PMID:16899492; IEA
